abnormal somatic sensory system morphology
Mus musculus, Mouse Genome Informatics, Mammalian Phenotype annotations of single-gene genotypes

any structural anomaly of the neural tissue involved in the transmission of sensory signals

Identifier: MP:0000959
Parent terms: is a abnormal somatic nervous system morphology
Child terms with annotated genes: abnormal sensory ganglion morphology (233); abnormal sensory neuron morphology (492); abnormal mechanoreceptor morphology (239); abnormal vomeronasal organ morphology (22)
Further genes annotated only to more specific terms: 729

Genes whose perturbation gives this phenotype (6):
- Bdnf (brain derived neurotrophic factor): Bdnf<tm1Lfr>/Bdnf<tm1Lfr> PMID:8137432
- Etv1 (ets variant 1): Etv1<tm1Tmj>/Etv1<tm1Tmj> PMID:16493690
- Sall3 (spalt like transcription factor 3): Sall3<tm1Apm>/Sall3<tm1Apm> PMID:15282310
- Egr3 (early growth response 3): Egr3<tm1Jmi>/Egr3<tm1Jmi> PMID:9731539
- Ntrk2 (neurotrophic tyrosine kinase, receptor, type 2): Ntrk2<tm1Kln>/Ntrk2<tm1Kln> PMID:11877382
- Etv4 (ets variant 4): Etv4<tm1Arbr>/Etv4<tm1Arbr> PMID:16493690
